Gene list: Polybrominated Biphenyls
Species: Homo sapiens
Database: Harmonizome dataset CTD Gene-Chemical Interactions
Link: http://ctdbase.org/detail.go?type=chem&acc=D011075
Set type: chemical
Association: gene-chemical associations by manual literature curation
Measurement: association by literature curation

Genes (13):
AR, CYP17A1, ESR1, ESR2, GH1, IYD, NR3C1, P4HB, PGR, TFF1, THRA, THRB, TTR
